# nucleotide-excision repair

Organism: Macaca mulatta
Source: Gene Ontology annotations
Aspect: biological process
Evidence codes: IBA biological aspect of ancestor; IEA electronic annotation; ISS sequence or structural similarity

A DNA repair process in which a small region of the strand surrounding the damage is removed from the DNA helix as an oligonucleotide. The small gap left in the DNA helix is filled in by the sequential action of DNA polymerase and DNA ligase. Nucleotide excision repair recognizes a wide range of substrates, including damage caused by UV irradiation (pyrimidine dimers and 6-4 photoproducts) and chemicals (intrastrand cross-links and bulky adducts).

Genes annotated directly (5):
- KIR2DS4 (killer cell immunoglobulin like receptor, two Ig domains and short cytoplasmic tail 4): involved in, ISS
- RPA3 (replication protein A3): involved in, IBA; IEA
- TP53 (tumor protein p53): involved in, IEA; ISS
- RPA2 (replication protein A2): involved in, IBA; IEA
- NTHL1 (nth like DNA glycosylase 1): involved in, IBA; IEA

Genes annotated directly: involved in, IEA; IBA (7):
ERCC1, ERCC2, GTF2H1, GTF2H2, GTF2H3, GTF2H4, XPC

Genes annotated directly: involved in, IBA (8):
- A0A5F7ZUD2
- A0A5F8ANS3
- BIVM (basic, immunoglobulin-like variable motif containing)
- BRIP1 (BRCA1 interacting helicase 1)
- CETN2 (centrin 2)
- F7DM39
- FANCC (FA complementation group C)
- RPA1 (replication protein A1)

Genes annotated directly: involved in, IEA (15):
- MNAT1 (MNAT1 component of CDK activating kinase)
- BRCA2 (BRCA2 DNA repair associated)
- GTF2H5 (general transcription factor IIH subunit 5)
- POLL (DNA polymerase lambda)
- FAN1 (FANCD2 and FANCI associated nuclease 1)
- OGG1 (8-oxoguanine DNA glycosylase)
- KAT5 (lysine acetyltransferase 5)
- XPA (XPA, DNA damage recognition and repair factor)
- SIRT1 (sirtuin 1)
- ERCC3 (ERCC excision repair 3, TFIIH core complex helicase subunit)
- COMMD1 (copper metabolism domain containing 1)
- RAD23A (RAD23 homolog A, nucleotide excision repair protein)
- ERCC5 (ERCC excision repair 5, endonuclease)
- SLX4 (SLX4 structure-specific endonuclease subunit)
- RAD23B (RAD23 homolog B, nucleotide excision repair protein)

Further genes annotated to more specific terms (15):
ELOF1, ERCC4, ERCC6, ERCC8, LIG4, LOC719262, POLD3, POLE, POLK, POLR2I, RBX1, USP7, UVSSA, WHR1, XAB2

Identifier: GO:0006289
Synonyms: NER; pyrimidine-dimer repair, DNA damage excision
Parent terms: is a DNA repair
Child terms with annotated genes: nucleotide-excision repair, DNA damage recognition (1); pyrimidine dimer repair by nucleotide-excision repair (1); transcription-coupled nucleotide-excision repair (11); nucleotide-excision repair, preincision complex assembly (1); nucleotide-excision repair, DNA gap filling (5); nucleotide-excision repair involved in interstrand cross-link repair (2)
